CSNK1D
Homo sapiens, Harmonizome dataset PhosphoSitePlus Substrates of Kinases

casein kinase 1, delta. This gene is a member of the casein kinase I (CKI) gene family whose members have been implicated in the control of cytoplasmic and nuclear processes, including DNA replication and repair. The encoded protein may also be involved in the regulation of apoptosis, circadian rhythm, microtubule dynamics, chromosome segregation, and p53-mediated effects on growth. The encoded protein is highly similar to the mouse and rat CK1 delta homologs. Three transcript variants encoding different isoforms have been found for this gene. [provided by RefSeq, Feb 2014] (NCBI Entrez Gene Database, 1453)

Link: http://www.ncbi.nlm.nih.gov/gene/1453
Set type: kinase
Association: substrate-kinase associations from low-throughput or high-throughput phosphoproteomics data
Measurement: association by data aggregation

Genes (20):
APC DVL2 PRKD2 CDH1 DCK BACE1 KIR3DL1 YAP1 HIF1A VANGL2 MDM2 PSEN2 TP53 DNMT1 PER2 UHRF1 NCOA3 MAPT CTNNB1 MTSS1
